Organism: Caenorhabditis elegans
Source: WormEnrichr library Coexpression Predicted GO Biological Process 2018
Set type: genes predicted for the term from their co-expression with genes already linked to it

Genes (180):
fut-8, Y41D4A.4, alg-1, sup-37, nlg-1, dyc-1, nkb-1, sma-9, pry-1, par-1, unc-11, nid-1, twk-8, lin-59, mlc-1, tsg-101, vab-10, epg-3, unc-82, ace-2, catp-1, unc-83, let-805, egl-44, sma-5,
kin-36, unc-89, unc-73, dep-1, jac-1, blmp-1, sqd-1, copb-1, mca-3, plx-2, apl-1, acn-1, acy-3, col-99, lev-11, gon-1, mbl-1, nep-2, agef-1, tub-2, smp-2, frm-3, nhr-3, cpna-1, kin-29,
cfi-1, myrf-2, ZC190.4, zfp-1, plx-1, F26A10.2, epi-1, mrp-1, nhx-8, ego-2, unc-96, plc-1, shn-1, mig-6, unc-44, spc-1, sec-16A.1, lin-17, hlh-30, pac-1, aex-3, egl-8, pat-2, mlk-1, rbc-1,
smp-1, mup-2, zfh-2, exc-7, sem-4, gck-4, nhx-4, uig-1, ctsa-2, vha-12, kcc-1, dlk-1, unc-34, csnk-1, unc-68, deb-1, egl-10, eat-6, unc-70, gbf-1, eps-8, hif-1, set-30, hecd-1, ajm-1,
sdha-1, egl-19, unc-116, myrf-1, F35H10.10, gpb-1, alp-1, vab-19, zoo-1, egl-15, let-526, gck-3, feh-1, unc-53, let-2, slo-1, ptp-3, dyn-1, eef-1A.2, erm-1, rle-1, jph-1, F43B10.1, egl-13, F54D1.6,
lin-14, nhl-2, nhl-1, hlb-1, rho-1, tax-6, sec-23, K02F3.2, eat-17, myo-3, emb-9, copa-1, T04B8.5, bar-1, dys-1, soc-2, syg-1, unc-15, unc-52, unc-54, unc-51, apa-2, cst-2, kin-2, rig-6,
C14B9.2, dlg-1, atgp-1, ceh-18, mca-2, nkb-3, tfg-1, tln-1, hda-4, copb-2, B0198.3, hpo-11, unc-33, tpa-1, gid-2, myo-1, sec-16A.2, act-1, lam-2, C18B2.5, tsp-14, jmjd-3.1, grh-1, unc-16, sca-1,
pat-12, tag-343, vha-5, egl-30, max-2

Set: positive regulation of multi-organism process (GO:0043902)
